Organism: Sus scrofa
Source: Gene Ontology annotations
Aspect: biological process
Evidence codes: IEA electronic annotation

Genes annotated directly (1):
- GATA6 (GATA binding protein 6): involved in, IEA

GO term: sebaceous gland cell differentiation
The process in which a relatively unspecialized epidermal cell acquires the specialized features of a sebaceous gland cell.
Identifier: GO:0001949
Parent terms: is a epidermal cell differentiation; part of sebaceous gland development
